Organism: Caenorhabditis elegans
Source: WormEnrichr library GO Molecular Function AutoRIF Predicted zscore
Set type: genes predicted for the term from their co-expression with genes already linked to it

Genes (200):
aakb-1, acl-12, acs-17, amdh-1, apl-1, apm-1, argn-1, atgp-1, B0457.6, B0507.2, bam-2, bar-1, best-3, bgal-1, bicd-1, brp-1, C01A2.2, C07E3.3, C15H9.9, C18B2.4, C25E10.12, C32D5.8, C32E12.4, C44E12.1, C48E7.1,
C49A1.10, C51E3.6, C54E4.5, cal-1, catp-1, cbp-3, ccg-1, ceeh-1, ceh-48, cest-26, cest-27, clc-6, clp-4, cnb-1, cor-1, cri-2, ctg-2, cyp-33C7, dct-6, dim-1, dlk-1, dnj-20, dpsm-1, dpy-31, E04F6.8,
E04F6.9, egal-1, egl-15, egl-44, elp-1, elt-3, ephx-1, eva-1, F02C12.1, F08B12.4, F09B9.4, F10G8.8, F14B8.5, F15G9.1, F20D1.3, F29B9.8, F32A5.4, F37C4.5, F40A3.2, F40F8.5, F41C3.11, F42C5.9, F43B10.1, F45D3.4, F46H5.7,
F47B8.2, F48D6.4, F52E4.5, F54D1.6, F55A11.6, F56H9.2, F58F9.3, far-1, far-6, fdgt-1, fos-1, ftt-2, gei-15, gid-2, glam-1, glb-11, gln-3, gly-6, H41C03.1, heh-1, his-35, his-71, hsp-25, hsp-43, iff-2,
inx-15, inx-17, inx-5, K01A2.10, K04A8.1, kgb-1, klc-2, kola-3, lec-5, let-522, lgmn-1, lin-1, lro-1, lron-3, lron-9, M28.8, mab-31, magu-2, magu-4, mlck-1, mlp-1, mmad-1, mnr-1, mxt-1, ndx-1,
nex-2, nhr-14, nhr-3, nhr-43, nhx-4, nrf-5, nsy-4, oac-46, pamn-1, pat-4, pfn-2, pmpl-1, pqm-1, pqn-24, pqn-83, pqn-89, pqn-92, ptr-22, R03A10.5, R07E3.4, R07G3.8, ras-2, rfip-1, rpl-11.2, rsf-1,
scav-6, sfxn-5, slc-25A10, soc-2, spp-10, spp-15, sqst-1, swt-1, syx-2, T02C5.1, T05G5.1, T19C3.4, T19D12.6, T23B3.2, T28A11.2, tag-196, tag-273, tbb-6, tep-1, tes-1, tli-1, tmbi-4, toca-1, tps-1, ttbk-7,
ttr-25, ttr-36, ttr-41, ttr-48, ttr-51, ttr-6, unc-115, unc-43, unc-83, unc-95, vab-9, valv-1, vglu-2, vhp-1, W01F3.2, wrk-1, Y37D8A.16, Y44A6D.3, Y53H1B.2, yap-1, ZC443.3, zipt-13, ZK1055.6, ZK1055.7, ZK856.7

Gene list: calcium-dependent phospholipid binding (GO:0005544)
